Transcription factor: Zfp708 (zinc finger protein 708)
Species: Mus musculus
Database: DoRothEA, low-confidence levels D and E
Confidence scale: A (highest, curated) to E (lowest, predicted from motifs or co-expression)

Confidence E, positive mode of regulation (142):
Efcab11, Pxmp4, Nvl, Efcab7, Akap3, Brox, Dpy19l4, Dbt, Ermardl2, Zfp62, Ptgr3, Lyrm7, Lias, Lancl1, Ermard, Cep192, Bkgd, Wdr31, Slc24a1, Triqk, Mblac2, Kbtbd6, Casp8ap2, Ift70a2, Osgepl1,
Eri2, Zfp595, Zfp850, Cbr4, Etfbkmt, Mapkapk2, Smarca2, 5730455P16Rik, Zmym1, Aasdh, Zfp420, Mtnap1, Tmem144, Yipf4, Slx4ip, Rmi1, Zfp607b, Zfp78, Rsph3b, Erlin2, Napepld, Pla2g12a, Pcbd2, Asf1a, Zfp974,
Tnrc6b, Zfp738, Zfp60, Dusp19, Rsph3a, Dis3l, Hfe, Primpol, Zfp606, Tfcp2, Abhd10, Isca2, Rpap2, Zfp626, Bbs10, Ptcd2, Zfp30, Skida1, Kbtbd7, Nudt13, Zfp59, Mettl15, Vps50, Impact, Mppe1,
Zfp14, Zfp457, Mtres1, Zfp953, Zbtb14, Hdhd2, Arv1, Usf3, Zmynd12, Tceanc2, Cxxc4, Zfp623, Crot, Atf7ip, Vps52, Pigv, Wdr5b, Smc2, Dus4l, Ntpcr, Fam47e, Senp8, Map10, Krcc1, Lhx4,
Zmym4, Thnsl1, Msh2, Zfp607a, Slc12a6, Nicn1, Ift70a1, Orc4, Setdb2, Krit1, L2hgdh, Ipp, Synj2bp, Haus3, Usp51, Tmem232, Rnf170, Ehhadh, Irak1bp1, Togaram1, Nudt12, Pter, Spg11, Sirt5, C2cd5,
Mrps14, Rnf180, Carf, Cetn3, Nudt6, Ift70b, Dema1, Sall2, Scrn3, Pex12, Dhfr, Igf1r, Gopc, Slc35e3, Trmt1l, Nubpl, Kdm4a
